Human papillomavirus 111 E7 protein (gene: E7)
Homo sapiens, Enrichr library Virus-Host PPI P-HIPSTer 2020

Set type: human proteins that interact, or are predicted to interact, with a virus or viral protein
Resource: http://phipster.org/

Genes (48):
- ARHGEF4 (Rho guanine nucleotide exchange factor 4)
- BPTF (bromodomain PHD finger transcription factor)
- BRCA1 (BRCA1 DNA repair associated)
- CCNB1 (cyclin B1)
- CHD3 (chromodomain helicase DNA binding protein 3)
- COPS5 (COP9 signalosome subunit 5)
- COPS6 (COP9 signalosome subunit 6)
- CSNK2A1 (casein kinase 2 alpha 1)
- DIDO1 (death inducer-obliterator 1)
- DPPA5 (developmental pluripotency associated 5)
- EGFR (epidermal growth factor receptor)
- ELAVL1 (ELAV like RNA binding protein 1)
- EZR (ezrin)
- FN1 (fibronectin 1)
- GLIS3 (GLIS family zinc finger 3)
- GRB2 (growth factor receptor bound protein 2)
- HNRNPK (heterogeneous nuclear ribonucleoprotein K)
- IGF2BP1 (insulin like growth factor 2 mRNA binding protein 1)
- ING3 (inhibitor of growth family member 3)
- ITGA4 (integrin subunit alpha 4)
- KDM5A (lysine demethylase 5A)
- KMT2B (lysine methyltransferase 2B)
- MSN (moesin)
- OOEP (oocyte expressed protein)
- PCBP2 (poly(rC) binding protein 2)
- PHF14 (PHD finger protein 14)
- RAD23B (RAD23 nucleotide excision repair protein B)
- RASSF4 (Ras association domain family member 4)
- RB1 (RB transcriptional corepressor 1)
- RB1CC1 (RB1 inducible coiled-coil 1)
- RBL1 (RB transcriptional corepressor like 1)
- RBL2 (RB transcriptional corepressor like 2)
- RPS20 (ribosomal protein S20)
- SMAD3 (SMAD family member 3)
- SQSTM1 (sequestosome 1)
- SRC (SRC proto-oncogene, non-receptor tyrosine kinase)
- STAT1 (signal transducer and activator of transcription 1)
- STAT3 (signal transducer and activator of transcription 3)
- SUMO1 (small ubiquitin like modifier 1)
- SUMO2 (small ubiquitin like modifier 2)
- TARS1 (threonyl-tRNA synthetase 1)
- UBC (ubiquitin C)
- UBD (ubiquitin like modifier D)
- UHRF2 (ubiquitin like with PHD and ring finger domains 2)
- VARS1 (valyl-tRNA synthetase 1)
- VCAM1 (vascular cell adhesion molecule 1)
- ZNF788P (zinc finger family member 788, pseudogene)
- ZNF883 (zinc finger protein 883)
